venlafaxine
Homo sapiens, DrugCentral

Targets (6):
- HTR2C (5-hydroxytryptamine receptor 2C): pKi 5.698; gpcr
- SLC6A2 (solute carrier family 6 member 2): inhibitor; mechanism of action; pKd 5.975; transporter
- SLC6A3 (solute carrier family 6 member 3): pKi 5.44; transporter
- SLC6A4 (solute carrier family 6 member 4): inhibitor; mechanism of action; pKd 8.051; transporter
- HTR6 (5-hydroxytryptamine receptor 6): pKi 5.554; gpcr
- HTR2A (5-hydroxytryptamine receptor 2A): pKi 5.652; gpcr
